GO term: negative regulation of amacrine cell differentiation
Species: Homo sapiens
Database: Gene Ontology annotations
Description: Any process that stops, prevents or reduces the frequency, rate or extent of amacrine cell differentiation.
Identifier: GO:1902870
Synonyms: down regulation of amacrine cell differentiation; down regulation of amacrine neuron differentiation; down-regulation of amacrine cell differentiation; down-regulation of amacrine neuron differentiation; downregulation of amacrine cell differentiation; downregulation of amacrine neuron differentiation
Parent terms: is a negative regulation of neuron differentiation; is a regulation of amacrine cell differentiation
Regulates: negatively regulates amacrine cell differentiation
Aspect: biological process
Evidence codes: IEA electronic annotation; ISS sequence or structural similarity

Genes annotated directly (1):
- POU4F2 (POU class 4 homeobox 2): involved in, ISS; IEA
